Set: MP_TONGUE_HYPOPLASIA
Species: Mus musculus
Database: MSigDB 2026.2.Mm, Mammalian Phenotype Ontology
Description: decrease in the number of normal cells in normal arrangement in the tongue, typically resulting in decreased size
Exact source: MP:0009904

Members (9):
Psph Crkl Gata3 Pibf1 Dyrk2 Hhat Ednra Morc2a Hand2
